# TP63 (tumor protein p63) (part 1 of 5)

Organism: Homo sapiens
Source: UniBind robust binding sites
Method: ChIP-seq peaks with a well-placed motif match, within 1000 bases of a transcription start site; from most of the collection's experiments

Genes with a site, most supported first (12699):
ANKRD65, ENSG00000277563, LOC105370489, RAPGEFL1, MIR6867, PARD6G, GNA15-DT, CSTBP1, TMEM40, CDKN1A, AC087269.3, LINC01503, LINC02846, DHRS3, ENSG00000288927, S100A2, MIR3120, MIR214, ENSG00000237074, TYSND1, SNCG, FGFR2, PIDD1, LOC124902629, ENSG00000289919,
MTA2, MDM2, FLOT2, AC024267.6, AC004584.3, AP001120.1, GDF15, RNASEH1, RNASEH1-DT, ENSG00000286905, UGT1A6, CST9LP2, INKA1, AC107294.3, CCNG1, ENSG00000254186, RNA5SP200, ENSG00000226965, HRCT1, TRIM32, ASTN2, AL162741.1, TP73, ENSG00000289014, AC092265.1,
PANK1, PANK1-AS1, ENSG00000230165, AC124276.1, CD82, OTUB1, ENSG00000290057, ZNF385A, AC079313.2, MBD6, DDIT3, APAF1, IKBIP, PRKAB1-AS1, PRKAB1, AL512356.4, RPL32P30, ARPP19, ENSG00000245694, AC106742.1, TRAF4, AC010761.2, DLGAP1-AS6, DPP9, PDE4C,
ENSG00000266904, ZNF56P, AXL, IL38, SEMA3F, ENSG00000233565, ENSG00000249673, ENSG00000248752, PTCHD4, AL353138.1, CRPPA, PMS2P3, PVT1, RXRA, MIR4669, MIR34AHG, LNCTAM34A, ENSG00000229167, LCE1E, MR1, SLC25A28, ENSG00000260475, TRIM8, ENSG00000230098, BBOX1,
MRPL49, FAU, SLC25A45, RIN1, FAT3, ENSG00000256004, CORO1C, AC145423.3, WDFY2, ENSG00000279965, RNASE7, RPS27L, AEN, ADGRG1, VAC14, AC126696.1, CMPK1P2, TMEM95, AC026954.3, NME1-NME2, NME1, LOC101927557, LINC02875, MIR6887, SLC1A5,
BBC3, AP2A1, KLKP1, AC019197.1, DCAF17, METTL8, PCNA, ENSG00000224711, UQCC1, GPX1, ENSG00000285685, GBE1, ENSG00000249540, AC117394.2, ENSG00000289885, DOK7, SPATA18, HSPA4L, SRA1, SACK1B, REV3L, TRAF3IP2-AS1, ENSG00000196295, ENSG00000281039, EGFR,
SERPINE1, RP1L1, CEP104, DFFB, GJB5, LINC02868, DDX59, DDX59-AS1, PHLDA3, MIR6741, ADIRF, CFL1P1, DGKZ, DDB2, CAPN1, ARAP1, POU2AF1, MIR34BHG, RNU6-1107P, ENSG00000290754, E2F7, TRIAP1, GATC, STK24, ENSG00000224418,
ENSG00000289208, EIF2B2, ENSG00000273721, TEDC2-AS1, USP31, HNRNPA1L3, SLC12A4, ADAD2-AS1, MRPL27, AC006947.1, SAP30BP-AS1, SEPTIN9, AC111170.1, RIOK3, KCTD1, PMAIP1, SERPINB5, BAX, ZNF581, AC012366.1, DGUOK, PGAP1, TMEM237, AC007279.2, ABCB6,
AL109614.1, APOBEC3H, ALS2CL, CSTA, SLC41A3, LOC124909425, ENSG00000279147, RNU6-348P, SLC2A9, RNU6-520P, ENSG00000286124, LINC02236, AC025752.1, AC147651.3, RAPGEF5, AC079760.1, CASTOR3P, ENSG00000271938, ENSG00000289603, SHROOM2, ENSG00000283234, PAQR7, ENSG00000224680, CLCA2, LCE1B,
S100A14, AQP10, IFI16, AC069547.2, LINC02709, AC005865.2, ENSG00000291189, ARHGDIB, CPNE8, AC008147.1, ELK3, LTB4R2, FRMD6, BEGAIN, TRPM7, LOC128092252, RFX7, ENSG00000260576, ENSG00000270919, MIR5572, AC009120.5, AC004706.1, MIR4520-1, MIR4520-2, FDXR,
TEPSIN, NDUFAF8, AC010776.3, NTF4, AC008687.3, ENSG00000283663, ENSG00000289082, AC022210.2, PDCL3, RND3, SP110, MIMS2, PPP2R3A, IQCJ-SCHIP1, AC084211.1, ENSG00000238837, LRPAP1, CPEB2-DT, FBXW7, GASK1B-AS1, AC084724.1, ZFP42, ENSG00000248145, EGFLAM-AS1, ANKRA2,
UTP15, SEMA6A, SEMA6A-AS2, FGF1, ENSG00000219993, RNF144B, PEX39, SESN1, ENSG00000234147, ARID1B, AC010082.1, PPIA, RNU6-532P, REEP4, AC021733.4, MIR1204, CCL27, AL162585.1, DAB2IP, PRICKLE3, ELF4, LOC107984928, ENSG00000270605, RNF19B, LINC01707,
CDC42SE1, AL121987.1, INAVA, MIR205, RNF187, ENSG00000279306, HABP2, ENSG00000290061, IZUMO1R, RDX, CD9, ISCU, ENSG00000230710, CKAP2, CKAP2-DT, PRKCH, PRKCH-AS1, PPP4R3A, CCPG1, PIERCE2, MFGE8, VPS33B, VPS33B-DT, AC068831.6, ENSG00000284946,
LYSMD4, DNAH3, CES2, AC108097.1, CHRNB1, AC113189.3, PPP1R1B, ENSG00000289252, H3-3B, UNK, MIR4738, ENSG00000280365, AC090409.1, ICAM4, HOMER3, ENSG00000269019, MARK4, LOC100289479, HOXD11, CFLAR, LOC105373888, ENSG00000231802, AL158042.1, AL121759.1, PROCR,
DLGAP4, EYA2-AS1, AL161937.1, LINC01275, ENSG00000227702, MIATNB, ENSG00000276991, ACVR2B, UQCC5, RBM47, TRIO, ENSG00000249293, ERAP1, CEP120, MGAT1, DEF6, ASCC3, ENSG00000260000, PRDM1, LINC02541, LINC02983, TRIP6, MIR6875, CAV2, TNFRSF10D,
TMEM68, AC084082.1, ENSG00000250929, MINCR, B4GALT1, B4GALT1-AS1, SFN, LINC00466, MDM4, TASOR2, SVIL, FRMPD2, ANKRD22, FAS, ACTA2, ARL14EP, ARL14EP-DT, FRMD8, OVOL1, SCN4B, BCL9L, MIR4492, UBASH3B, DCP1B, AC005342.1,
LINC02367, AC009533.3, AC009533.4, RNA5SP354, AC008083.3, MON2, AC010201.1, RPL9P24, ENSG00000225221, TRAJ8, TRAJ7, ENSG00000239323, GABPB1, ENSG00000244879, GABPB1-IT1, BNC1, RNU7-195P, MIR9-3HG, CLMB, ENSG00000260498, ENSG00000262681, KSR1, MIR2117HG, MIR2117, HEXIM2-AS2,
ENSG00000264630, ENSG00000279361, UNC13D, ENSG00000177337, DUS3L, OLFM2, ZNF524, ENSG00000268205, RPL30P3, TP53I3, AC107081.4, ZNF892, ENSG00000289370, PROM2, FHL2, ENSG00000232238, ENSG00000229647, ABCA12, IGFBP2, ENSG00000280744, FERMT1, RN7SL594P, LAMA5, MORC3, AP000692.2,
KCNJ15, ENSG00000238141, ENSG00000255568, LINC01679, CSNK1E, GRAMD4, PRICKLE2-AS3, GOLIM4, MYNN, ENSG00000248763, AC074194.1, ENSG00000237705, PDE4D, LOC105378998, ADRB2, CDHR2, RNU6-263P, SNHG5, RPS24P12, LOC124901527, ADAP1, ENSG00000242073, POM121C, ENSG00000289434, TRMT9B,
AC084024.3, ENSG00000289275, AP003467.1, FZD6, LOC105369147, AC100822.1, KANK1, LOC124902108, ENSG00000233933, ENSG00000288841, NACC2, UBA1, LOC101928335, BCAP31, IDH3G, SSR4, WNT4, ENSG00000285873, GRHL3, LOC105376892, S100PBP, YARS1, PLK3, SLC35D1, CSF1,
MIR548Q, ZNF25, ZNF25-DT, ENSG00000289592, BLOC1S2, TRIM22, AC011092.3, CLP1, RPS16P6, ENSG00000279459, LINC02728, FXYD2, WNT5B, EPS8, ETNK1, ETNK1-DT, ENSG00000255642, RXYLT1-AS1, NUAK1, MAP1LC3B2, ENSG00000270008, AL139099.1, LINC01629, ESRP2, BLMH,
ENSG00000289371, RPS19, FUT1, ZNF513, WDR43, Y_RNA, SNORD53, SNORD53B, ENSG00000225900, EIF2AK3-AS1, LIMS1, SLC20A1, ENSG00000237753, CXCR2, AHCY, SLA2, MIR6871, LOC100131496, COL18A1-AS2, ADA2, LOC730668, SRGAP3, AC096920.1, GCSAM, TBILA,
HCLS1, GPR87, Metazoa_SRP, FETUB, ENSG00000223812, PI4K2B, ANAPC4, RELL1, G3BP2, USO1, LOC105377451, AC122719.3, ENSG00000286048, AC009126.1, CSF2, RNF130, ENSG00000229559, RNA5SP237, ENSG00000236580, REPIN1, FAM87A, TNFRSF10B, TNFRSF10B-AS1, LOC105375826, LY6K,
RIC1, INCR1, AL157829.1, FLNA, AC245140.3, ENSG00000227959, EPHA2, KLHDC7A, SESN2, FYB2, FCRLA, RGS16, LAMB3, HHAT, PPP2R5A, LINC02608, LOC102723834, LINC01703, LOC107984202, RPL37P18, NOC3L, ITPRIP, PKP3, RN7SL838P, EIF3M,
AC044839.2, PLEKHB1, PICALM, WTAPP1, MPZL2, ENSG00000280032, ENSG00000149557, SCNN1A, ENSG00000256056, ENSG00000257820, BRMS1L, AL162311.3, LINC00640, DGLUCY, AL135818.2, ENSG00000260657, AC012409.1, ENSG00000261759, GGT6, RPL29P2, KRT15, RNF43, PPM1D, DSC1, ENSG00000252408,
LINC01531, PINLYP, SULT6B1, CEBPZOS, RNA5SP96, LOC105373508, BCL2L11, MAB21L4, ADISSP, ENSG00000204662, ENSG00000229976, AL035665.2, SAMD10, AP001596.1, LIF, LIF-AS2, MOV10L1, CCR3, AC104304.3, VGLL3, ENSG00000288700, AC092943.2, ENSG00000226859, ACSL1, CMBL,
MYO10, AC008875.1, ENSG00000249312, WRNIP1, C6orf132, ENSG00000226455, IFNGR1, PERP, ENSG00000273084, LUARIS, PLAT, SACK1H, MYORG, ENSG00000228248, HSD17B3, TNFSF15, CLTRN, NHS, ENSG00000231566, EDA2R, MORC4, ENSG00000289923, PLXNB3, SNHG12, SNORA16A,
INPP5B, ENSG00000116652, CLCA4, ENSG00000187481, MIR9-1HG, F11R, PIK3C2B, NUCKS1, LOC105376381, TBC1D12, LZTS2, RNU2-43P, ACTR1A, ABLIM1, HRAS, STIM1, NR1H3, ACP2, RN7SKP192, NADSYN1, TSKU, TSKU-AS1, CDKN1B, MAP3K12, GLS2,
ENSG00000285528, DRAM1, ENSG00000280138, LOC124903398, CIMAP1C, RNU6-380P, CERS3, LINC01569, MYLK3, CHD9NB, RNU6-1110P, AC009118.1, ENSG00000197943, AC004148.1, NLRP1, EVPLL, ZNF750, AC090206.1, AC027575.2, ENSG00000266959, ENSG00000279590, TMEM91, LINC01819, AC007881.2, MTATP6P26,
LINC01920, ENSG00000226213, ENSG00000237259, ZNF337, ENSG00000226465, EIF2S2, BLCAP, PRPF6, AATBC, SMTN, RNA5SP496, ARFGAP3, RAB7A, ENSG00000224614, HOPX, TNIP3, LINC00499, SCGB1D5P, MIR1305, IL31RA, TNFAIP8, IL12B, ENSG00000249738, ENSG00000247699, CUL9,
ADGRF5, ENSG00000290835, ABCA13, CCDC146, ENSG00000214439, ENSG00000291121, SLC20A2, CHD7, RPL7, ENSG00000253760, PCAT2, PARP10, PTBP3, NUP214, ENSG00000285287, PDPN, NBPF3, MIR3115, TXLNA, FALEC, LCE1F, LCE1C, LOC101928009, PMVK, AL451085.1,
TAGLN2, DENND1B, ENSG00000229747, SMYD2, ENSG00000227925, ENSG00000227236, ENSG00000279029, OLMALINC, ENSG00000289301, AC005383.1, SYT8, TRPC2, BTBD10, AC021269.3, MIR6073, DRAP1, C11orf68, GSTP1, LOC403312, ENSG00000255188, ENSG00000256155, DERA, ENSG00000255968, KRT6A, LRP1,
ENSG00000231313, ZCCHC8, AC127002.2, ENSG00000290856, ZNF219, TRAJ25, TRAJ24, TRAJ23, AL133372.2, AL049775.2, FLRT2-AS1, FLRT2, ENSG00000137843, AC021739.5, ENSG00000260450, TMIGD1, DHX8, AC064805.1, SRP68, ENSG00000262000, ENSG00000271340, FHOD3, TCF4-AS1, LINC01416, AC009271.1,
MIER2, ZNF561-AS1, IRF2BP1, LOC105369167, SFXN5, ENSG00000271536, AC068057.1, PKP4, CCDC148, AC005042.2, COBLL1, MIR6512, ENSG00000225421, AC006037.1, TGM2, WFDC5, AP000402.1, CASTOR1, MICALL1, ENSG00000235513, ATG7, XPC, TRAK1, GNL3, PBRM1,
ERC2-IT1, LOC124906343, ENSG00000214288, P2RY1, ENSG00000287331, LOC105377329, NPNT, LINC01091, PGRMC2, ENSG00000249410, ENSG00000248884, ENSG00000277188, ZFYVE16, ENSG00000289317, MCC, JADE2, ENSG00000250159, ENSG00000275871, MIR143, PTTG1, AL359852.2, IER3, MIR4640, LOC105379699, DST,
ENSG00000289911, LINC00472, NT5E, HIVEP2, ENSG00000287656, SUN1, IQCE, CROT, TP53TG1, ENSG00000273623, ENSG00000276185, ZNF394, ZKSCAN5, ENSG00000225807, TRIM56, AKR1B10, ZNF767P, AGAP3, FABP5, ENSG00000253666, ENSG00000253438, ACER2, AL391834.3, OR13J1, ENSG00000223650,
DUSP9, KLHL21, ZNF683, ENSG00000289452, DNAI3, BCL10, ENSG00000223653, AL683887.1, RN7SL420P, KPRP, PYHIN1, ENSG00000279430, ENSG00000238022, MROH3P, SERTAD4, AL161640.2, LGALS8, COX20, BX323046.2, KIAA1217, ZNF239, PRXL2A, TSPAN14, ENSG00000234192, ANKRD2,
COL17A1, LINC01153, SBF2-AS1, AC090692.3, LPXN, ZFP91, LOC105369329, SAC3D1, CFL1, MUS81, ZC3H12C, LOC107984399, MIR100HG, KRT8, ENSG00000236333, DUSP6, AC126177.3, AL161716.1, ENSG00000229473, ENSG00000259060, TMEM253, GMPR2, NEDD8, NEDD8-MDP1, ZFYVE1,
RPS13P8, ENSG00000280362, AC025271.4, RPLP1, FANCI, RNA5SP402, ENSG00000279520, ZC3H7A, ENSG00000289991, SLC52A1, DHRS7B, ENSG00000278918, PSMC3IP, AC067852.5, ENSG00000285897, RAD51C, EVPL, CYGB, AC015802.5, LOC124900399, YES1, AP000894.4, AP005264.1, DSC3, C18orf54,
STARD6, SPMAP2, ZNF561, NFIX, TPM4, ISYNA1, TSLIG3C, B3GNT8, LOC100887072, ENSG00000226041, RDH14, RNA5SP86, AC010883.3, VPS54, EVA1A, CAPG, IQCA1-AS1, EFCAB8, CCN5, ENSG00000279699, LIMK2, ENSG00000241990, ENSG00000197182, LSM3, GPD1L,
AC112219.2, MYLK, RNA5SP137, ANAPC13, CEP63, ENSG00000290079, B3GNT5, LINC02028, RNA5SP157, UGT2B7, CYP2U1-AS1, GHR, FCHO2, ENSG00000272081, ENSG00000248867, STING1, LINC01932, LOC105374971, U91328.2, H2BC12, NRM, FAM135A, LOC124900217, RAET1K, BX322234.2,
PDGFA-DT, CCM2, GNAI1, NDUFB10P2, ENSG00000223508, ENSG00000248231, CTHRC1, EIF3H, UTP23, SLC45A4, AF235103.3, ENSG00000231909, ZNF658, MIR6081, ENSG00000228459, PINCR, PLS3, FBLIM1, RCC2, ENSG00000290096, AL137127.1, ENSG00000240490, FGR, LINC01555, DIPK1A,
ENSG00000289544, INKA2, INKA2-AS1, SHC1, ASH1L, MSTO1, ASH1L-AS1, NECTIN4, LRRC52-AS1, RPS2P10, AL358115.1, FMO9P, ENSG00000224260, RCOR3, LOC101927164, AC099066.1, EDARADD, PLD5, NUTF2P5, TFAM, TNKS2, TNKS2-DT, AL157396.1, ENSG00000288938, TRUB1,
CD151, AP006621.1, LINC00958, RASSF10, ENSG00000254670, SLC43A3, PRDX5, TRMT112, AP5B1, CASP1, CRYAB, HSPB2, HSPB2-C11orf52, POU2F3, C12orf71, AC004241.4, CCNT1, HOXC13, HOXC13-AS, CYP27B1, AC135279.4, ENSG00000256810, RPL21, ENSG00000234772, ENSG00000275294,
DGKH, DMAC2L, AL365295.1, ENSG00000258563, GPX2, MAP3K9, BDKRB1, SNORD64, PWAR5, LINC01852, LOC124900354, MIR4713HG, SMASR, PAQR5-DT, ARIH1, ENSG00000261423, ENSG00000259367, LOC105371022, SRRM2-AS1, PYCARD-AS1, VPS35, ENSG00000289307, ENSG00000279757, ENSG00000261458, URAHP,
KDM6B, NCOR1, SNORD104, SNHG25, SNORA50C, ENSG00000281311, ABCA5, ENSG00000236770, HSD11B1L, MRPL4, ENSG00000268193, ZNF230, ZNF230-DT, PRRG2, NOSIP, ENSG00000286707, CYP1B1, LOC107985876, RNU7-81P, RTN4, RNU6-612P, LINC01805, DQX1, TANC1, AC079610.2,
AC124861.1, ENSG00000288577, RN7SL636P, LOC105372703, DNAJC5, ENSG00000156273, AP000254.2, LINC00112, LINC00479, LINC01671, ENSG00000230485, ENSG00000273272, ENSG00000289947, NEK10, DNASE1L3, TMF1, FRMD4B, AC134508.1, ZBED2, MIR544B, APOD, FAM193A, LINC02517, ZBED11, ENSG00000288606,
ENSG00000248515, AC093606.1, SGMS2, AC078850.2, EDNRA, MND1, ENSG00000279384, LOC646012, LOC124900957, ENSG00000249069, LINC02057, AC093523.1, ANKDD1B, HOMER1, AC099509.2, ALDH7A1, ENSG00000280104, CSNK1A1, AC091962.1, ENSG00000249031, BTNL8, KDM1B, H2AC10P, H2BC10, ENSG00000290789,
HSP90AB1, CDC50A, MANEA, MANEA-DT, RNF217-AS1, HOXA9, TNS3, ZSCAN25, LINC01392, CREB3L2, ZC3HAV1, DNAJB6, EXTL3-AS1, LOC101929268, AC022915.3, EBAG9, EBAG9UORF, ENSG00000200304, AC109322.2, PLEC, RABGAP1, ENSG00000286718, ENSG00000270069, DIAPH2-AS1, RNU4-44P,
ARHGEF16, MEGF6, AL139424.3, MFN2, AL096840.2, CROCCP3, CDC42, RPS6KA1, MACF1, SAMD13, SYDE2, PRDX6-AS1, C1orf116, ENSG00000234219, CAPN2, ENSG00000213032, ENSG00000282111, ENSG00000226005, MANCR, ENSG00000238266, ENSG00000235410, ENSG00000230555, CCAR1, IFIT3, KIF20B,
AL157400.3, BTRC, HPS6, DEAF1, EPS8L2, PPFIBP2, DENND2B, DKK3, SLC1A2, FADS3, FAM89B, PACS1, AP006287.2, PITPNM1, RAB30, YAP1, AP002840.1, ENSG00000256721, VWF, PLEKHG6, DGKA, ATP5F1B, SLC16A7, TAFA2, ENSG00000255866,
LNCOG, CAMKK2, RIMBP2, ZNF84, ZNF84-DT, RNU6-59P, USPL1, ENSG00000237879, FHP1, RB1, RB1-DT, SPRYD7, ENSG00000275502, DCAF5, SIPA1L1, IFT43, AL135818.3, ENSG00000215296, NOP10, NUTM1, ENSG00000261635, AC068722.2, AC018926.1, PARP16, RPL4,
THSD4, ENSG00000260173, LETR1, ENSG00000285700, RNU6-1186P, AC015660.5, ENSG00000280062, AC087190.2, ENSG00000260395, TP53, ELAC2, MIR6884, RNA5SP442, AMZ2P1, AXIN2, TGIF1, DLGAP1-AS3, TCF4, ZCCHC2, SERPINB13, ENSG00000266304, CIRBP, AC008759.3, TECR, FXYD3,
ZNF420, AC010632.1, FBXO27, ZNF575, ZNF473-AS1, ZNF616, ENSG00000242411, LOC105374378, LBH, ENSG00000239332, LINC02245, SLC1A4, GMCL1, TMEM185B, ITGAV, LINC01821, SLC39A10, ENSG00000232994, ACADL, TTLL4, ENSG00000235993, MIR4441, AL109976.1, PAK5, ENSG00000279322,
PREX1, MAP3K7CL, CBR3, CBR3-AS1, MIR6070, BX322557.2, TBC1D10A, SEC14L6, NCF4, TEF, WNT7B, HRH1, OSBPL10, ZNF860, TCAIM, AC104187.1, CAMP, DCAF1, ESRG, ENSG00000175841, ENSG00000241985, ANKUB1, EIF4A2, MAEA, AC092546.1,
AC095057.4, IGFBP7-AS1, SULT1E1, LOC100507053, SEC24D, ENSG00000223006, TBC1D9, ENSG00000273472, AC106895.1, ENSG00000250247, PURPL, TILRLS, ENSG00000248942, LINC01333, SERINC5, ENSG00000288741, XTBD1, TCOF1, NIPAL4, MAT2B, COL23A1, GCNT2, H2AC7, H2BC7, ENSG00000282988,
ENSG00000237775, DDR1, PRICKLE4, FRK, RAET1E, RAET1E-AS1, RN7SKP130, WIPI2, AKAP9, CALCR, ENSG00000253125, LINC01605, ASPH, MIR4470, SULF1, AC084346.1, DPY19L4, AP001208.1, LINC02055, GPT, AQP3, AL157827.2, PTCH1, AL161729.1, LOC107987014,
ASS1, AL807752.3, CYSRT1, GPR143, SRPX2, TSC22D3, SNORA69, ZDHHC9, RERE, ENSG00000289914, USP48, LYPLA2, SYNC, CMPK1, ECHDC2, ROR1-AS1, ENSG00000181227, PRKACB, PIAS3, LCE3E, EFNA1, RPL27AP2, RGL1, RAB29, AC119673.1,
XRCC6P3, CAPN8, ACBD3, AGT, ENSG00000272195, AKR1C3, LOC124900291, LINC00706, ENSG00000285845, COMMD3, COMMD3-BMI1, ENSG00000236894, ARHGAP12, LOC124902572, ANXA7, CHCHD1, ENSG00000288823, ENSG00000277981, RPS24, PTEN, ABCC2, LOC102724351, ENSG00000258114, FAM204A, PTPRE,
TEAD1, LOC124902847, LOC124902803, AL135934.1, ENSG00000255109, POLA2, ENSG00000285816, AP000944.6, ALDH3B1, NDUFS8, GLTC1, PDE2A-AS1, CCDC90B, ENSG00000255234, EED, ENSG00000288809, ME3, YAP1-DT, TMEM123, TMEM123-DT, DCUN1D5, KMT2A, AP001267.2, IQSEC3-AS3, MIR3649,
ENSG00000250770, OLR1, ENSG00000214772, AC022509.3, CCDC91, ENSG00000274293, TMEM117, TMBIM6, AQP6, KRT5, RAB3IP, RAB3IP-DT, ENSG00000289040, LOC124900326, WSB2, LINC01089, SCARB1, ENSG00000279343, ENSG00000231417, ENSG00000279754, RNY1P5, EDNRB, ENSG00000286334, AL353704.1, HOMEZ,
ENSG00000258793, LINC02345, C15orf62, SQOR, ENSG00000231169, ENSG00000230183, AC090518.1, POLR2M, AC069368.2, SMAD3, SMAD3-AS1, CLN6, AC026583.1, CELF6, IMP3, AC105020.6, RHOT2, DPPA3P6, HMOX2, LINC02130, AC010542.2, ATXN1L, AC018695.6, ENSG00000262434, ASPA,
MIR324, ALKBH5, RPL23A, RNF135, AC138207.4, C17orf75, ENSG00000266981, KRTAP2-4, GAST, JUP, STAT3, CUEDC1, ENSG00000272383, STRADA, AMZ2, AC005332.1, ENSG00000265316, AC091588.2, DSG1-AS1, SETBP1, SLC14A1, MBD2, RAB27B, NEDD4L, RNU6-567P,
BSG, ABCA7, ENSG00000267174, HAUS5, HAUS5-DT, PSMD8, ACP7, LYPD5, PPP2R1A, ENSG00000290050, HADHA, HADHB, OST4, AC009229.1, RN7SL414P, LOC124900528, ACYP2, RNU6-775P, RN7SL632P, ENSG00000235522, GCC2-AS1, ENSG00000231926, ORC4, RNU6-601P, ENSG00000289265,
GPR55, PTMA, SMOX, AL121582.1, BANF2, HM13-AS1, RPL35AP, ZFP64, MRGBP, HLCS, ENSG00000205622, LINC00316, RNA5SP493, ENSG00000275942, ENSG00000277941, SUN2, LOC124905134, TRABD, AC022001.2, ENSG00000249786, COL7A1, CACNA1D, PCNP, GUCA1C, SEC61A1,
ZBBX, RTP1, BCL6, LINC00885, ENSG00000289219, ENSG00000280015, ENSG00000205794, TMPRSS11F, ENSG00000289379, AC092542.1, PLAC8, C4orf36, MTND5P5, AC080188.1, LOC105377557, TRPC6P7, LINC01513, AMACR, ENSG00000289791, ENSG00000248587, FBXO4, MAST4, PCBP2P3, ENSG00000276426, AC026780.1,
CTXN3, ENSG00000279370, PITX1-AS1, HSPA9, LINC01847, ENSG00000253959, TRIM7, AC008443.4, ENSG00000238221, ASS1P1, HCG15, ENSG00000231881, EIF3EP1, SENP6, SLC60A2, SLC60A2-DT, LINC02901, PACRG, PRKN, LAMTOR4, PTPRZ1, RNU6-11P, ZC3HAV1L, NDUFB2, NDUFB2-AS1,
ZNF786, MSRA, ENSG00000260093, AC034111.2, TNFRSF10C, AZIN1, ENSG00000253320, ENSG00000289653, LOC101060000, ENSG00000253266, MROH1, TBC1D2, ENSG00000233055, RABEPK, ENSG00000227068, RNU6ATAC, DIPK1B, ATP6AP2, FMR1, FMR1-AS1, ENSG00000274086, FAM110D, STK40, RPS8, AL592166.1,
SNORD55, ENSG00000290466, TUT4, AL356387.1, ENSG00000232240, MCL1, SLC27A3, CRTC2, OR6K3, RGS5, ENSG00000226967, AL021026.1, PKP1, ENSG00000236911, HSD11B1-AS1, ESRRG, AL136379.1, ENSG00000282097, RBM34, ENSG00000289114, HACD1, PDSS1, SELENOOLP, ENSG00000279212, AL139237.1,
LINC02659, AL138760.1, LOC105378305, VSIR, MAT1A, SH2D4B, RPP30, MYOF, TSPAN4, AL049629.1, C2CD3, PPME1, ACER3, MIR4490, MRE11, ANKRD49, SLN, SPA17, SIAE, TP53AIP1, AC005906.2, MLF2, ERP27, AC022367.1, KRT75,
COXFA4L2, RNU6-1271P, ATP2B1, ATP2B1-AS1, GOLGA2P5, MYL2, KNTC1, RNF6, ANKRD26P4, AL161891.1, CAB39L, SETDB2, ENSG00000223880, ENSG00000279237, PSMA6, ENSG00000258300, ENSG00000200385, ENSG00000214900, SOCS4, WDHD1, LINC00216, ZBTB25, ZBTB1, AF111167.1, AF111169.3,
XRCC3, UBE3A, TMEM87A, GANC, ENSG00000259418, ICE2, RORA-AS1, PPIB, CSNK1G1, SNORA24B, ENSG00000259457, EFL1, ENSG00000289704, ENSG00000237550, TMEM204, ECI1-AS1, AC106820.6, PRM3, CCNYL7, ENSG00000279106, ITGAM, ENSG00000262962, LOC100420066, AC136285.3, TUBB3,
AC092143.2, TRPV1, ALOX12, AC040977.1, LINC03146, TNFAIP1, FOXN1, SNORD42B, RARA, CCR7, EZH1, ETV4, NMT1, DCAKD, HOXB3, ENSG00000263096, DNAJB6P8, SECTM1, TYMS, ENSG00000176912, ENSG00000267570, SEH1L, INO80C, RMP24, ENSG00000278986,
MLECP1, LOC124904294, MTCO2P2, ENSG00000266997, ENSG00000287295, MADCAM1, AC005523.2, TINCR, AC020931.1, RN7SL789P, KLK9, ENSG00000269741, LINC01250, ADAM17, ENSG00000271855, AC009242.1, UBXN2A, DRC1, ENSG00000277035, FOSL2-AS1, CIMIP6, MIR5192, PNO1, DNAAF10, ROSSALIND,
LIMS2, ENSG00000224679, LYPD6, RNU2-21P, ENSG00000237298, CFLAR-AS1, AC108066.2, AC097713.1, ENSG00000288857, RNA5SP478, MROH8, RPN2, ENSG00000224565, LINC01271, ADNP, ADNP-AS1, ENSG00000235609, LINC00163, LINC00165, UPB1, ADORA2A-AS1, KIAA1671, TNRC6B, LOC101927551, ENSG00000287059,
CRTAP, ENSG00000232354, SEMA3B, TWF2-DT, TWF2, KCTD6, AC021660.4, DUBR, CFAP92, BFSP2-AS1, LINC01998, LINC02029, UVSSA, MIR4800, ENSG00000288073, ENSG00000286294, NIPAL1, CNGA1, LINC02429, LOC105377672, ART3, MIR575, ABCG2, PDLIM5, BANK1,
AC053545.1, ENSG00000250458, AC096763.1, PRMT9, TMA16, DDX60, CBR4, ENSG00000251445, ENSG00000198948, RN7SKP13, RETREG1, RETREG1-AS1, AC022113.1, ENSG00000188850, CMYA5, PPIC, ENSG00000249996, LINC02863, SPINK7, ENSG00000241907, SYNPO, GRIA1, EXOC2, ENSG00000271727, TMEM14C,
AL139807.1, AL445430.2, ENSG00000260455, HMGN4, H4C13, ENSG00000227262, HLA-K, PPP1R18, PNRC1, EPB41L2, LOC105378066, AL596442.2, AC074389.3, AC011287.1, PLEKHA8, FKBP9P1, ENSG00000279005, ENSG00000231170, FAM185A, AC105052.5, MET, CPA4, PRKAG2-AS2, MIR3926-1, MIR3926-2,
ENSG00000287185, PTK2B, AC103843.1, XKR9, ENSG00000285579, OTUD6B, OTUD6B-AS1, NDUFAF6, TP53INP1, GRHL2, GRHL2-DT, ENSG00000289048, LOC124902081, ENSG00000253819, NAPRT, AC067930.1, ENSG00000279605, RNU6-1327P, LINC03041, TUSC1, CHMP5, BAG1, VCP, ENSG00000232815, CENPP,
TGFBR1, SHOC1, RGS3, TOR1A, NCS1, CFAP77, DMD, ENSG00000228780, LINC01204, UXT-AS1, TAF7L, MIR3978, PLEKHG5, MTOR-AS1, MTHFR, NBPF1, GALE, MYOM3, AC114489.1, AL603840.1, ENSG00000237352, C1orf141, LINC01140, KYAT3, RBMXL1,
GBP6, ENSG00000228054, MIR4256, CTSK, AL450992.2, FLG2, S100A16, SLC50A1, DNM3-IT1, ENSG00000289426, B3GALT2, CSRP1, LINC01353, MIR3122, ATF3, ENSG00000227585, AL360013.3, AL591895.1, ENSG00000270598, B3GALNT2, CHRM3-AS2, AKR1C1, U8, AL732437.1, LOC124906892,
HK1, NODAL, ENSG00000225652, GRID1-AS2, HOGA1, ENSG00000249967, MXI1, AL360182.2, MIR548E, ADAM12, LOC283299, LMO1, SBF2, MIR6124, ENSG00000254816, CCDC34, QSER1, RTN4RL2, RNU6-899P, SYT12, RNF169, CREBZF, ENSG00000245552, BIRC3, CARD18,
AP003973.4, PTS, ENSG00000246100, SIK3, AP000936.1, SCN2B, NLRX1, LINC02744, ENSG00000289223, LINC02730, LPCAT3, SMARCD1, PDE1B, PTGES3, ENSG00000257953, ENSG00000257288, RPL7P39, RPL21P18, ENSG00000258193, AC090679.2, LINC00615, TMEM263-DT, OAS2, ENSG00000255830, AC069234.1,
LOC124903037, AL161893.1, ENSG00000215483, ELF1, VWA8, VWA8-AS1, SMIM2-AS1, RNY4P28, ENSG00000261666, ENSG00000233124, NALCN, TRAV26-1, TRAJ4, HAUS4, MIR4707, MDP1, ENSG00000260669, RABGGTA, AL096870.6, AL096870.8, LTB4R, ENSG00000280281, TOMM20L, ENSG00000258658, ENSG00000258892,
ENSG00000258964, ACOT6, ACYP1, NRXN3, ENSG00000259720, TP53BP1, MAP1A, SORD2P, BLOC1S6, SPPL2A, SPG21, LCTL, PRMT2IP, U7, GABARAPL3, UNKL, ENSG00000285952, AC007014.2, ENSG00000259899, NPIPB8, CTF2P, ENSG00000288854, NPIPB14P, LINC01572, ENSG00000279378,
ZFPM1, SNAI3, WDR81, TRPV3, KCTD11, GAS7, KCNJ12, ENSG00000263370, CRLF3, AC022916.4, CASC3, ACLY, STAT5A, HSD17B1, LRRC59, TEX2, ENSG00000227036, SLC39A11, ITGB4, SEC14L1, AC068594.1, CANT1, AC100791.2, GAPLINC, LOC112577592,
AP005482.2, OSBPL1A, CTIF, AC022726.1, GNA15, RANBP3, RANBP3-DT, ACP5, AC008764.7, ENSG00000279748, MIR3189, ENSG00000288919, AC092071.1, HNRNPUL1, KLK15, KLK6, RNU6-698P, AC099344.2, ATAD2B, CLIP4, RNA5SP90, ENSG00000289727, VIT, BCYRN1, LINC02579,
SPRED2, NFU1, ATP6V1B1-AS1, WDR54, ENSG00000159239, C2orf81, TCF7L1, AC108058.1, TMEM37, AC008063.2, METTL5, RAPGEF4, PIKFYVE, MIR4776-1, MIR4776-2, PLCD4, LOC124907995, COPS7B, PDE6D, AGAP1, FAM240C, AL031668.1, ADIG, ENSG00000289012, L3MBTL1,
LAMA5-AS1, HEMK2, AP001505.1, PRMT2, TPST2, RBFOX2, Z82215.1, C1QTNF6, CYTH4, PDCD6IP, PDCD6IP-DT, SLC22A14, ENSG00000232455, UQCRC2P1, PTPN23, PTPN23-DT, DHX30, PLXNB1, MON1A, ABHD14B, ACY1, ENSG00000240359, ARL6IP5, AC108752.1, GABRR3,
ENSG00000184220, FILIP1L, AC079382.2, PLCXD2, KALRN, TMCC1, ACP3, AADAC, RARRES1, LOC100287290, LOC102724877, TRMT44, AC110790.1, RNA5SP159, CHAER1, LINC02232, ENSG00000251284, ADH5, TET2, AC082650.2, RAB33B, RAB33B-AS1, AC025183.3, ENSG00000249116, EGFLAM-AS4,
PIK3R1, ENSG00000249743, CAST, ERAP2, NREP, EPB41L4A-AS3, SNCAIP, SNX2, CD14, AFAP1L1, IL17B, AC091979.1, NPM1, FAF2, AL445309.1, DSP-AS1, ENSG00000233656, ENSG00000214027, ENSG00000222895, LSM2, ENSG00000227154, PEX6, TMEM151B, TRAM2, TRAM2-AS1,
TRAF3IP2, LINC02518, PDE7B, ENSG00000232618, SF3B5, MIR3939, DNAAF5, CYP2W1, AIMP2, PMS2, ZNF12, NPSR1-AS1, LINC01449, ENSG00000278236, SEM1, MIR3609, MUC17, SRPK2, AC004014.1, GPR85, FOXP2, ENSG00000289578, AC007938.1, KRABD3, FGL1,
HR, HRURF, RHOBTB2, TRIM35, RNU6-178P, AC025871.3, AC092818.1, LYPLA1, ENSG00000278914, RIMS2, ENSG00000253477, LINC02912, MIR1206, ENSG00000223672, RNU2-50P, SEMA4D, MSANTD3, ENSG00000250068, ENSG00000271631, MAPKAP1, URM1, PTPA, ENSG00000288956, RALGDS, LCN10,
ANOS1, PCYT1B, SH2D1A, OR5BH1P, GPC4, IKBKG, ACAP3, VWA1, LINC01770, RNA5SP40, AC254633.1, CTRC, PINK1, MIR6084, FAM76A, AL020997.5, KPNA6, ENSG00000233118, PPIH, ATP6V0CP4, DYNLT4, BTBD19, ENSG00000290041, LOC101926907, NFIA,
AK4, AC104169.1, ENSG00000233235, BCAR3, SLC44A3-AS1, VTCN1, PDZK1, RN7SL600P, FDPS, SEMA4A, METTL25B, Z99943.1, ENSG00000250762, MROH9, TNFSF4, C1orf21, IL20, IL24, IRF6, ENSG00000289700, PTPN14, ENSG00000286263, FH, KIF26B, ENSG00000229672,
AL355303.1, ENSG00000205488, RBM17, GATA3-AS1, CELF2, MIR7162, AL590068.1, RN7SL63P, ZNF365, ENSG00000285837, LOC283045, EGR2, AIFM2, UNC5B-AS1, PSAP, AL138767.2, KLLN, MLDHR, ENSG00000233292, SLC16A12-AS1, BLNK, RNU6-1165P, CACUL1, INPP5F, ENSG00000282413,
CTSD, NAP1L4, AC091053.1, SWAP70, SAA1, RNA5SP334, MRGPRX9P, MIR4487, CNTF, CPSF7, SDHAF2, ENSG00000256591, SCGB1D2, TMEM179B, AP001160.3, PDE2A, FCHSD2, FAM168A, SPCS2, XRRA1, ARRB1, HEPHL1, CASP1P2, ENSG00000255221, ENSG00000290797,
BTG4, MIR34C, MIR34B, TTC12, NNMT, SIDT2, DSCAML1, TREH, LOC101929227, NFRKB, WNK1, TSPAN9, RNU6-174P, CCND2, CCND2-AS1, ENSG00000285901, CLSTN3, MANSC1, H4C16, TMPRSS12, RN7SKP289, STAT6, RPL14P1, RAB21, ENSG00000257514
